Gene list: PMC6547541-13059 2019 1713 MOESM2 ESM.xlsx-Eig UP-Unnamed 16
Species: Homo sapiens
Database: Enrichr library Rummagene signatures
Study: PMC6547541
Set type: gene sets mined from supplementary tables of open-access papers
Resource: https://rummagene.com/

Labelled up (127):
- HLA-DQA2 (major histocompatibility complex, class II, DQ alpha 2)
- SPNS2 (SPNS lysolipid transporter 2, sphingosine-1-phosphate)
- SRF (serum response factor)
- PPP1R14B (protein phosphatase 1 regulatory inhibitor subunit 14B)
- ZFP36L2 (ZFP36 like 2 zinc finger CCCH-type)
- STAP2 (signal transducing adaptor family member 2)
- NR6A1 (nuclear receptor subfamily 6 group A member 1)
- SCNN1A (sodium channel epithelial 1 subunit alpha)
- HLA-DRB5 (major histocompatibility complex, class II, DR beta 5)
- POU2F3 (POU class 2 homeobox 3)
- PF4V1 (platelet factor 4 variant 1)
- MESP2 (mesoderm posterior bHLH transcription factor 2)
- HLA-DRA (major histocompatibility complex, class II, DR alpha)
- RAB26 (RAB26, member RAS oncogene family)
- EPHB6 (EPH receptor B6)
- SIGIRR (single Ig and TIR domain containing)
- PIGR (polymeric immunoglobulin receptor)
- TMPRSS3 (transmembrane serine protease 3)
- NFASC (neurofascin)
- MEIS3 (Meis homeobox 3)
- PSD (pleckstrin and Sec7 domain containing)
- UNC13A (unc-13 homolog A)
- RIMBP2 (RIMS binding protein 2)
- LGALS9 (galectin 9)
- MUC20 (mucin 20, cell surface associated)
- HLA-DQA1 (major histocompatibility complex, class II, DQ alpha 1)
- IER2 (immediate early response 2)
- KCNQ4 (potassium voltage-gated channel subfamily Q member 4)
- UGT2B10 (UDP glucuronosyltransferase family 2 member B10)
- DNM2 (dynamin 2)
- UGT2B4 (UDP glucuronosyltransferase family 2 member B4)
- ENPP2 (ectonucleotide pyrophosphatase/phosphodiesterase 2)
- SFRP5 (secreted frizzled related protein 5)
- HLA-DRB4 (major histocompatibility complex, class II, DR beta 4)
- NEUROD1 (neuronal differentiation 1)
- MEIS3P1 (Meis homeobox 3 pseudogene 1)
- SYT7 (synaptotagmin 7)
- UGT2B7 (UDP glucuronosyltransferase family 2 member B7)
- UGT2B28 (UDP glucuronosyltransferase family 2 member B28)
- IFITM3 (interferon induced transmembrane protein 3)
- PSME1 (proteasome activator subunit 1)
- FGD2 (FYVE, RhoGEF and PH domain containing 2)
- SCHIP1 (schwannomin interacting protein 1)
- RHBDL2 (rhomboid like 2)
- MEIS3P2 (Meis homeobox 3 pseudogene 2)
- HLA-DQB2 (major histocompatibility complex, class II, DQ beta 2)
- TMC6 (transmembrane channel like 6)
- PYCARD (PYD and CARD domain containing)
- UGT2B15 (UDP glucuronosyltransferase family 2 member B15)
- RCC2 (regulator of chromosome condensation 2)
- TXN (thioredoxin)
- HLA-DRB1 (major histocompatibility complex, class II, DR beta 1)
- PROM2 (prominin 2)
- LGALS9C (galectin 9C)
- CIITA (class II major histocompatibility complex transactivator)
- TESC (tescalcin)
- RILP (Rab interacting lysosomal protein)
- NOVA1 (NOVA alternative splicing regulator 1)
- SHMT1 (serine hydroxymethyltransferase 1)
- CELF6 (CUGBP Elav-like family member 6)
- GNAO1 (G protein subunit alpha o1)
- GSTP1 (glutathione S-transferase pi 1)
- KRT8 (keratin 8)
- NKX2-2 (NK2 homeobox 2)
- DAB2IP (DAB2 interacting protein)
- TMSB4X (thymosin beta 4 X-linked)
- RGS11 (regulator of G protein signaling 11)
- DUSP1 (dual specificity phosphatase 1)
- SSH3 (slingshot protein phosphatase 3)
- EFNA1 (ephrin A1)
- DEFB1 (defensin beta 1)
- PTPRN (protein tyrosine phosphatase receptor type N)
- HLA-DRB3 (major histocompatibility complex, class II, DR beta 3)
- EDN2 (endothelin 2)
- LGALS9B (galectin 9B)
- SPTBN4 (spectrin beta, non-erythrocytic 4)
- SV2A (synaptic vesicle glycoprotein 2A)
- MTFP1 (mitochondrial fission process 1)
- ZBTB42 (zinc finger and BTB domain containing 42)
- UGT2B17 (UDP glucuronosyltransferase family 2 member B17)
- TRIM6 (tripartite motif containing 6)
- GRB7 (growth factor receptor bound protein 7)
- HLA-DQB1 (major histocompatibility complex, class II, DQ beta 1)
- FZD8 (frizzled class receptor 8)
- NIPAL1 (NIPA like domain containing 1)
- TMEM63A (transmembrane protein 63A)
- RUNDC3A (RUN domain containing 3A)
- NCK2 (NCK adaptor protein 2)
- RRAS (RAS related)
- PRSS21 (serine protease 21)
- SYP (synaptophysin)
- RIPPLY2 (ripply transcriptional repressor 2)
- HSPG2 (heparan sulfate proteoglycan 2)
- UGT2B11 (UDP glucuronosyltransferase family 2 member B11)
- VWC2L (von Willebrand factor C domain containing 2 like)
- LPCAT2 (lysophosphatidylcholine acyltransferase 2)
- CNTN1 (contactin 1)
- SLC38A3 (solute carrier family 38 member 3)
- GATM (glycine amidinotransferase)
- HLA-DOA (major histocompatibility complex, class II, DO alpha)
- RASSF9 (Ras association domain family member 9)
- DCTPP1 (dCTP pyrophosphatase 1)
- PRSS22 (serine protease 22)
- TRIOBP (TRIO and F-actin binding protein)
- MYT1L (myelin transcription factor 1 like)
- MYT1 (myelin transcription factor 1)
- OSGIN1 (oxidative stress induced growth inhibitor 1)
- LARP1 (La ribonucleoprotein 1, translational regulator)
- GMNN (geminin DNA replication inhibitor)
- GSTK1 (glutathione S-transferase kappa 1)
- WFS1 (wolframin ER transmembrane glycoprotein)
- WDR72 (WD repeat domain 72)
- IFITM2 (interferon induced transmembrane protein 2)
- DUSP26 (dual specificity phosphatase 26)
- SBK1 (SH3 domain binding kinase 1)
- TUBB4A (tubulin beta 4A class IVa)
- TSPYL2 (TSPY like 2)
- RGS3 (regulator of G protein signaling 3)
- CTSH (cathepsin H)
- PF4 (platelet factor 4)
- RHBDF1 (rhomboid 5 homolog 1)
- IFIT2 (interferon induced protein with tetratricopeptide repeats 2)
- KCNMA1 (potassium calcium-activated channel subfamily M alpha 1)
- SLC47A1 (solute carrier family 47 member 1)
- SLC47A2 (solute carrier family 47 member 2)
- TAX1BP3 (Tax1 binding protein 3)
- DNM1 (dynamin 1)
